# Angiomyolipoma

Organism: Homo sapiens
Source: Harmonizome dataset DISEASES Text-mining Gene-Disease Association Evidence Scores 2025
Set type: disease
Association: gene-disease associations from automated text-mining of biomedical literature
Measurement: association by text-mining

A cell type benign neoplasm that from perivascular epithelioid cells. (Human Disease Ontology, DOID_3314)

Genes (212):
TSC2, TSC1, TFE3, MTOR, CALB2, RHEB, CD34, VEGFD, PAX8, KRT7, FLCN, MITF, CALD1, KIT, MME, TBC1D7, CTSK, WT1, TFEB, CA9, PDPN, PECAM1, FH, AFP, RPS6KB1,
AMACR, CD99L2, CD99, KRT5, PMEL, TRAF7, EIF4EBP1, KRT20, SYP, SDHB, FKBP1A, RPTOR, TP53, PGR, CD68, CEACAM5, RASA1, RPS6, TYR, ESR1, PAX2, AKT1, ASPSCR1, RICTOR, NAB2,
ANO1, SOX10, RPS6KB2, MDM2, MLST8, PBRM1, PIK3CA, PTEN, MYOG, ENO2, PTGER4, CDKN2A, BAP1, SETD2, STAT6, SDHD, NF2, FNIP2, ELOC, FNIP1, KRT8, SMARCB1, PIK3CB, NF1, PIK3CG,
PIK3CD, MTAP, AKT1S1, SFPQ, CHGA, TFEC, MEN1, CDH16, MYOD1, BCL2, COQ2, HIF1A, CTNNB1, GPC3, MEST, ALK, NCAM1, EWSR1, REN, PKD1, MAPKAP1, EIF4E, S100A1, KRT19, MLANA,
PGM1, CDK4, RPS6KA1, STK11, FLT4, EPCAM, SLC2A1, DEPTOR, EIF4EBP2, ELN, ALB, SDHC, NONO, CDH1, BRAF, GATA3, NKX2-1, KRT18, RHEBL1, PDGFRB, MED15, PLIN2, TLE1, EGF, ACTB,
TCHP, ULK1, POLR1D, IGF2, EGFR, FUT4, MET, SDHA, VHL, POMC, CD1A, FOXI1, MYC, VSTM2A, GPNMB, FKBP8, CCND1, PRR5, AQP1, CD1E, PXDNL, KDM5C, PXDN, CLTC, DEPDC5,
CD1B, CRP, ACR, KDR, ESPN, KLK3, GRIPAP1, OGG1, ZNF721, EPAS1, AR, THBD, SSX2, GLUL, ITK, SST, HNF1A, MON1B, DICER1, CD274, ATRX, PRKD1, FOLH1, INS, PKHD1,
PKD2, GNRH1, TGFB1, IFNA1, COL21A1, IGF1, IFNA2, CD1C, HMGA2, ALPP, IFNA17, SMARCA4, PIK3C3, IRS1, VEGFC, CDX2, F2, IFNA7, IFNA16, IFNA10, IFNA14, IFNA21, IFNA8, IFNA6, IFNA5,
IFNA13, LUC7L3, MUC1, FOXO1, IFNA4, CDKN1B, CD1D, KRAS, MYH14, MB, GPT, CCNB3
